Organism: Homo sapiens
Source: CellMarker 2.0
Tissue: Colon
Condition: Colon Cancer

Marker genes (23):
- DPP4 (dipeptidyl peptidase 4): reported as CD26; review (PMID 33188876)
- DCLK1 (doublecortin like kinase 1): experiment (PMID 25948779)
- SOX2 (SRY-box transcription factor 2): review (PMID 33188876)
- POU5F1 (POU class 5 homeobox 1): reported as OCT4, Oct3/4; experiment (PMID 27806848); review (PMID 33188876)
- NANOG (Nanog homeobox): review (PMID 33188876)
- PROM1 (prominin 1): reported as CD133; experiment (PMID 19621338, 20023382, 21196254, 22310487, 23161081, 25625240, 26399781, 27806848, 29277789, 29796189, 29928431, 34036938); review (PMID 22459349, 33188876)
- ALDEFLUOR: experiment (PMID 34036938)
- CD44 (CD44 molecule (IN blood group)): experiment (PMID 21196254, 22310487, 25625240, 26185996, 26399781, 27323782, 27789195, 27806848, 29277789, 34036938); review (PMID 22459349, 33188876)
- CD200 (CD200 molecule): review (PMID 33188876)
- LGR5 (leucine rich repeat containing G protein-coupled receptor 5): reported as GPR49; experiment (PMID 21196254); review (PMID 33188876)
- CD24 (CD24 molecule): experiment (PMID 26399781, 27789195, 29277789, 34036938); review (PMID 33188876)
- ALCAM (activated leukocyte cell adhesion molecule): reported as CD166; experiment (PMID 21196254, 27789195); review (PMID 33188876)
- BMI1 (BMI1 proto-oncogene, polycomb ring finger): review (PMID 25940879)
- ITGB1 (integrin subunit beta 1): reported as CD29; review (PMID 33188876)
- GLI-1: review (PMID 33188876)
- CEACAM6 (CEA cell adhesion molecule 6): reported as CD66c; experiment (PMID 23027178)
- ABCG2 (ATP binding cassette subfamily G member 2 (JR blood group)): experiment (PMID 26185996); review (PMID 33188876)
- Nestin: review (PMID 25940879)
- ALDH1A1 (aldehyde dehydrogenase 1 family member A1): reported as ALDH1; experiment (PMID 21196254, 26185996); review (PMID 33188876)
- FLOT2 (flotillin 2): reported as ESA; review (PMID 22459349)
- EPCAM (epithelial cell adhesion molecule): review (PMID 33188876)
- MYC (MYC proto-oncogene, bHLH transcription factor): review (PMID 33188876)
- Musashi-1: review (PMID 33188876)

Cell type: Cancer stem cell, Colon, Colon Cancer
Papers: The cancer stem cell marker CD133 has high prognostic impact but unknown functional relevance for the metastasis of human colon cancer. The Journal of pathology 2009 (PMID 19621338) | Expression of CD133 correlates with differentiation of human colon cancer cells. Cancer biology & therapy 2009 (PMID 20023382) | Colon cancer stem cells: implications in carcinogenesis. Frontiers in bioscience (Landmark edition) 2011 (PMID 21196254) | Cultivation and identification of colon cancer stem cell-derived spheres from the Colo205 cell line. Brazilian journal of medical and biological research = Revista brasileira de pesquisas medicas e biologicas 2012 (PMID 22310487) | Targeting a cornerstone of radiation resistance: cancer stem cell. Cancer letters 2012 (PMID 22459349) | CD66c is a novel marker for colorectal cancer stem cell isolation, and its silencing halts tumor growth in vivo. Cancer 2012 (PMID 23027178) | New Insights into the CD133 (Prominin-1) Expression in Mouse and Human Colon Cancer Cells. Advances in experimental medicine and biology 2012 (PMID 23161081) | Colon cancer stem cell markers CD44 and CD133 in patients with colorectal cancer and synchronous hepatic metastases. International journal of oncology 2015 (PMID 25625240)
